Organism: Rattus norvegicus
Source: Gene Ontology annotations
Aspect: molecular function
Further genes annotated only to more specific terms: 313
Evidence codes: IEA electronic annotation

Genes annotated directly (1):
- Trpa1: enables, IEA

GO term: gated channel activity
Enables the transmembrane transfer of a solute by a channel that opens in response to a specific stimulus.
Identifier: GO:0022836
Parent terms: is a channel activity
Child terms with annotated genes: mechanosensitive monoatomic ion channel activity (16); voltage-gated channel activity (177); ligand-gated channel activity (182); temperature-gated ion channel activity (4); osmolarity-sensing monoatomic cation channel activity (6)
